Organism: Homo sapiens
Source: Enrichr library BioPlex 2017
Set type: proteins that physically interact with the named protein or belong to its complex
Resource: http://bioplex.hms.harvard.edu/

Genes (20):
PCDHA3, CNGA3, SRPRB, AAR2, CHRNA9, PCDHAC2, ATP2B2, CHRNA3, PACC1, KCNK16, ATG9A, KCNA5, PCDHGB4, ATP5MC3, TSPAN17, SLC4A8, TSPAN5, CD3E, ENTREP1, SEC11C

Gene list: GHDC
